drug induced life span variant WBPhenotype:0001871
Caenorhabditis elegans, WormEnrichr library Phenotypes WormBase 2018

Set type: genes associated with a phenotype

Genes (11):
gas-1, lin-3, eat-2, skn-1, bec-1, glp-1, aak-2, sir-2.1, let-23, par-4, mev-1
